GAD Gene-Disease Associations
Organism: Homo sapiens
Source: Harmonizome
Gene-disease associations curated from genetic association studies

anemia, aplastic;: HLA-DRB1, IFNG, IL23R
adolescent-onset antisocial behavior: SLC6A3, TPH1
  disease cluster belonging to disease group psych (Genetic Association Database)
alcohol-induced disorders, nervous system; alcoholism: CYP2E1, GABRA2
  disease cluster belonging to disease group unknown (Genetic Association Database)
heritable lipolytic deficiency.: LIPC
  disease cluster belonging to disease group other (Genetic Association Database)
carcinoma, hepatocellular; hepatitis b; hepatitis c; lcc - liver cell carcinoma; liver cirrhosis; liver neoplasms: UGT1A7
  disease cluster belonging to disease group cancer (Genetic Association Database)
insulin resistance; obesity; weight loss: ADRB3, PPARGC1A, TNF
  disease cluster belonging to disease group metabolic (Genetic Association Database)
thyrotoxicosis, juvenile: TSHR
  disease cluster belonging to disease group other (Genetic Association Database)
congenital athyreosis: TSHR
  disease cluster belonging to disease group other (Genetic Association Database)
cystic fibrosis; exocrine pancreatic insufficiency; recurrence: CFTR
  disease cluster belonging to disease group other (Genetic Association Database)
increased prevalence and level of insulin autoantibodies: HLA-DRB1
  disease cluster belonging to disease group metabolic (Genetic Association Database)
bone density; fracture risk: LRP5, LRP6
  disease cluster belonging to disease group metabolic (Genetic Association Database)
adenocarcinoma, follicular; carcinoma, papillary, follicular; papillary and follicular adenocarcinoma; thyroid neoplasm; thyroid neoplasms: CDKN1B
  disease cluster belonging to disease group cancer (Genetic Association Database)
papillomavirus infections; verruca vulgaris; warts: HLA-DRB1
  disease cluster belonging to disease group infection (Genetic Association Database)
dermatitis, atopic; dermatitis, irritant; dermatitis, occupational; hand dermatoses: CXCL8, IL10, IL1A, IL1B, TNF
  disease cluster belonging to disease group immune (Genetic Association Database)
bone density; tricho-dento-osseous syndrome: DLX3
  disease cluster belonging to disease group metabolic (Genetic Association Database)
polyarteritis nodosa; vascular diseases: HLA-DRB1
  disease cluster belonging to disease group unknown (Genetic Association Database)
microsatellite instability; nevus, pigmented; skin neoplasms: BRAF
  disease cluster belonging to disease group cancer (Genetic Association Database)
hypertension, pregnancy-induced; proteinuria: PGR
  disease cluster belonging to disease group cardiovascular (Genetic Association Database)
anus neoplasms; carcinoma, squamous cell; squamous cell carcinoma; tonsillar neoplasms: EGFR, KRAS
  disease cluster belonging to disease group cancer (Genetic Association Database)
mania, antidepressant-induced: SLC6A4
  disease cluster belonging to disease group psych (Genetic Association Database)
arterial occlusive diseases; brain infarction; brain ischemia; coronary artery disease; stroke; thrombosis: F5
  disease cluster belonging to disease group cardiovascular (Genetic Association Database)
body mass; hypertension; insulin sensitivity: GNB3
  disease cluster belonging to disease group metabolic (Genetic Association Database)
infection; multiple myeloma: MBL2
  disease cluster belonging to disease group infection (Genetic Association Database)
gastritis, atrophic; helicobacter infections; precancerous conditions; stomach neoplasms; stomach ulcer: PGC
  disease cluster belonging to disease group cancer (Genetic Association Database)
chronic renal failure; diabetes mellitus; endocrine system diseases; kidney failure, chronic; urologic diseases: MYH9
  disease cluster belonging to disease group unknown (Genetic Association Database)
epilepsy; recurrence: CYP1A1
  disease cluster belonging to disease group neurological (Genetic Association Database)
atrial fibrillation; heart septal defects: GATA4
  disease cluster belonging to disease group cardiovascular (Genetic Association Database)
addison disease; graves disease; hashimoto disease: HLA-DQA1, HLA-DQB1, IFIH1
  disease cluster belonging to disease group immune (Genetic Association Database)
adenocarcinoma; anorexia; stomach neoplasms; syndrome; weight loss: IL1B
  disease cluster belonging to disease group cancer (Genetic Association Database)
carcinoma; esophageal neoplasms; oesophageal neoplasm; papillomavirus infections: TP53
  disease cluster belonging to disease group cancer (Genetic Association Database)
